# Estrogen Effects on Pregnancy Gingivitis

Organism: Homo sapiens
Source: Enrichr library Elsevier Pathway Collection
Set type: genes taking part in a curated pathway
Resource: http://www.transgene.ru/disease-pathways/

Genes (36):
AKT1 BRAF CAV1 CAV3 CCL2 CDH1 CREB1 CREBBP CXCL8 EGF EP300 ESR1 FOS GPER1 GRB2 IL6 JUN MAP2K1 MAP2K2 MAPK1 MAPK3 MMP13 MMP2 MMP9 NCOA1
NCOA2 NCOA3 PDPK1 PGR PIK3CA PIK3R1 SHC1 SOS1 SP1 SRC VEGFA
